Actinobacillus pleuropneumoniae: curated Gene Ontology annotations
Source: UniProt-GOA
Evidence codes: EXP inferred from experiment; IDA direct assay; ISS sequence or structural similarity

symbiont-mediated cytolysis of host cell (biological process, GO:0001897)
- apxIA (RTX-I toxin determinant A from serotypes 1/9): involved in, EXP PMID:24082076

toxin metabolic process (biological process, GO:0009404)
- apxIC (RTX-I toxin-activating lysine-acyltransferase ApxIC): involved in, IDA PMID:26016525

cytoplasm (cellular component, GO:0005737)
- dnaN (Beta sliding clamp): located in, ISS

periplasmic space (cellular component, GO:0042597)
- tolB (Tol-Pal system protein TolB): located in, ISS

acyltransferase activity, transferring groups other than amino-acyl groups (molecular function, GO:0016747)
- apxIC: enables, IDA PMID:26016525

protein homodimerization activity (molecular function, GO:0042803)
- apxIC: enables, IDA PMID:26016525
